3H-1,2-Dithiole-3-thione
Homo sapiens, DSigDB

Evidence: PubChem bioassay activity

Targets (5):
- ALDH1A1 (aldehyde dehydrogenase 1 family member A1): Potency 2.2387 uM
- ALOX15 (arachidonate 15-lipoxygenase): Potency 7.9433 uM
- HPGD (15-hydroxyprostaglandin dehydrogenase): Potency 6.3096 uM
- KAT2A (lysine acetyltransferase 2A): Potency 25.1189 uM
- VDR (vitamin D receptor): Potency 19.9526 uM
